Organism: Homo sapiens
Source: ChEA3 tissue library, skin
Content: genes co-expressed with the factor in samples of this tissue

Co-expressed genes (300):
AC010904.1, RP11-707G14.8, RP5-1068B5.1, RP11-100G15.7, UBE2CP3, SRP68P2, SNRPCP11, SEM1P1, RP11-972P1.8, RPL26P30, RPL23AP80, EXOSC3P1, RP11-49C9.2, TPM3P6, PPIAP10, RP11-646I19.1, RP11-63E16.1, ALG1L3P, RP11-146B14.1, AC254788.1, RP11-1149M3.2, AC013474.4, PPIAP27, PYY, MRPS5P4,
IGBP1P4, MMAA, ATF4P1, ATF4P2, AIRIM, TOB2P1, SERINC4, TAS2R10, GDAP1L1, FABP3, RP11-137D19.1, FKBP1AP3, AK6P1, RP11-612J15.3, RAB42P1, RPL9P28, RP11-116K4.1, RP4-682C21.2, AC005795.1, RP5-901A4.4, PRPH2, DNAJC28, CTD-2593A12.3, CH17-248H7.3, RP11-160N1.11,
FDPSP1, PIGB, SDHCP2, RP11-496H1.1, HNRNPA1P44, ATF4P3, GUCA1A, RP11-631M6.3, RP11-389O22.5, MARK2P9, NBR2, ENPP7P11, RP11-209A2.1, RP11-659G9.1, RP11-805L22.2, IFT20, HNRNPDLP2, CTD-2063L20.1, FITM1, RP11-226L15.1, TNRC18P2, SNX19P3, CRYBB2, C1DP2, NDUFB11P1,
SLC25A6P1, GAPDHP28, SNRPGP10, CCDC196, RP11-383F6.1, PRPF39, RPL31P41, CDH12P2, RPS26P15, RP11-331H2.4, PIGFP1, FRMPD3, TMEM53, RPS4Y2, ANXA2P1, RP4-809F4.1, DPYSL2, RP11-64K7.1, CTD-2210A23.1, RP11-69L16.5, MAP2K1P1, MRPS36P1, RP11-133K1.1, RP11-220D10.1, RPL3P6,
C17orf75, EEF1A1P14, RP5-878I13.2, RPS27P25, CDC42P3, ZNF232, RP11-254A17.1, AC010132.11, RP11-169L17.5, ACTG1P12, RP11-439L8.2, RPS27P23, MARCKS, SPACA4, FTLP17, RP11-730A19.5, RAB42, RPL3P12, CD40, RAET1K, RP11-163G10.2, RP11-460G11.2, RP11-553P9.1, RP11-89K10.2, GRB14,
PHTF1, NPM1P33, RP11-576C2.1, MRE11P1, EEF1A1P2, POLN, KBTBD2, RP11-75L1.2, RP11-46H11.2, DUTP1, C1DP1, MEIS1, NR1I3, SNX19P2, TAPBP, RPS18P13, IQCB2P, RP11-185N2.1, RPEP1, LDHAL6B, ZNF778, ACTBP1, RP11-229P13.2, AF186192.5, NCAPD2P1,
EEF1A1P8, RP11-6B19.3, SYNJ2BP-COX16, TUBBP1, TIMCCP1, RPL15P2, GAPDHP70, RP11-4K3__A.3, CSTL1, RP1-232L22__B.1, DENND2B, CAMKMT, RPL17P45, TSEN15P2, YWHABP2, GTF2H2C_2, ZNF449, RP11-762I7.5, RPL7P47, GAPDHP14, MTFR1L, EEF1A1P26, RP11-9D8.1, RAD1P1, HS3ST3B1,
ANXA2P3, HNRNPA1P32, AK6, SUMO1P3, RPL23AP87, RP13-585F24.1, EEF1A1P38, AP000436.4, RPL3P8, RPL23AP16, RPL7P56, FTLP3, TAS2R4, PTGR3, RP11-78H18.2, ZNF781, PCID2, RPS3AP49, AC073900.4, ZNF432, RPL15P18, RP11-125A15.3, RP11-288E14.2, AC097374.2, RP13-210D15.8,
BSND, TIRAP, RP11-342F17.1, SLIRP-OT1, HMGB1P1, PES1P2, PXK, GAPDHP65, RPL7P33, NIPSNAP3B, LYL1, TBX15, PFN1P6, RP11-438L7.3, EEF1AKMT1, LSM10, RP11-77K12.5, POU5F2, NIPAL3, CTD-2620I22.2, NOL4L, RXFP4, EEF1A1P25, RP11-804M7.1, GAPDHP25,
RP11-169K16.8, CTB-1048E9.7, KCTD19, AC145141.1, AHCYP3, MYLKP1, RP11-144O23.22, LAPTM4BP2, RAP2B, RP11-156P1.2, AC063976.7, EPHA6, RP11-247I13.3, OR7E24, CRYZL1, IFITM2, RP11-320A16.1, HADHB, SDCCAG8, RP11-170M17.2, EIF4A1P4, RPL23AP3, RP11-74M13.4, RP11-106D4.3, RP11-114H7.1,
AC156455.2, AC018738.2, EYA3, EXOSC2, RPL36AP15, TLK1, THRAP3P1, RP11-767N6.2, CTC-543D15.1, GAPDHP20, RP11-646I6.3, RP11-196I18.3, CCDC38, SRSF6, RPL5P17, ANXA2P2, RP11-112N19.1, SSX13P, RP11-777J24.1, RP11-866E20.1, TMEM120B, MRPL48, CYP2D7, TUBBP10, RP11-5P22.1,
RP11-382J24.2, GAPDHP1, RP11-588L15.1, AP000304.12, SCDP1, MIDEAS, RP11-466F5.6, RP11-310N16.1, PTEN, DENND2A, EEF1A1P22, AC092835.2, TPT1P7, C1orf167, RPSAP3, RGS17, SUOX, BRD9P2, LYPLA2P1, RP11-479A21.1, LLPH, IDI1, FTLP2, GAPDHP60, AC145212.1

Transcription factor: ZNF235 (zinc finger protein 235)
